Progressive encephalopathy-severe neurodegeneration-lipodystrophy syndrome
Homo sapiens, Orphanet rare diseases and associated genes

A rare neurodegenerative disease characterized by severe developmental delay (notably speech delay), progressive psychomotor and cognitive regression (associated with variable degrees of lipodystrophy, hepatomegaly, hypertriglyceridemia and muscular hypertrophy), and mild to severe intellectual disability. Patients present with gait ataxia, spasticity, tretraplegia or tetraparesis, loss of language, tremors as well as early-onset subtle myoclonic seizures that develops into refractory tonic-clonic seizures and other forms of epilepsy as the disease progress.

Identifier: ORPHA:363400
Parent terms: is a Genetic lipodystrophy; is a Genetic neurodegenerative disease; is a Rare neurodegenerative disease

Associated genes (1):
- BSCL2 (BSCL2 lipid droplet biogenesis associated, seipin): disease-causing germline mutation(s), PMID:23564749
